GO term: regulation of dendritic spine morphogenesis
Species: Sus scrofa
Database: Gene Ontology annotations
Description: Any process that modulates the rate, frequency, or extent of dendritic spine morphogenesis, the process in which the anatomical structures of a dendritic spine are generated and organized. A dendritic spine is a protrusion from a dendrite and a specialized subcellular compartment involved in synaptic transmission.
Identifier: GO:0061001
Parent terms: is a regulation of neuron projection development; is a regulation of anatomical structure morphogenesis; is a regulation of postsynapse organization
Regulates: regulates dendritic spine morphogenesis
Child terms with annotated genes: negative regulation of dendritic spine morphogenesis (2); positive regulation of dendritic spine morphogenesis (5)
Aspect: biological process
Evidence codes: IBA biological aspect of ancestor; IEA electronic annotation

Genes annotated directly (2):
- ARHGAP44 (Rho GTPase activating protein 44): involved in, IBA; IEA
- SRCIN1 (SRC kinase signaling inhibitor 1): involved in, IBA; IEA

Genes annotated directly: involved in, IEA (4):
CDK5R1 EPHA4 LRRK2 PPFIA2

Genes annotated directly: involved in, IBA (4):
ARHGAP32, ARHGAP33, LZTS3, TANC2

Further genes annotated to more specific terms (7):
GPRASP3, CAPRIN2, NLGN1, CUX2, EFNA1, PAFAH1B1, CAPRIN1
